Organism: Rattus norvegicus
Source: Rat Genome Database, Mammalian Phenotype annotations

Genes whose perturbation gives this phenotype (3):
- Cyp11b2 (cytochrome P450, family 11, subfamily b, polypeptide 2): PMID:11832364
- Pon1 (paraoxonase 1): PMID:30262871
- Rag1 (recombination activating 1): PMID:23150522; PMID:23136839

Further genes annotated to more specific terms (5):
- Ednrb (endothelin receptor type B)
- Il2rg (interleukin 2 receptor subunit gamma)
- Pmch (pro-melanin-concentrating hormone)
- Prkdc (protein kinase, DNA-activated, catalytic subunit)
- Rag2 (recombination activating 2)

Phenotype: small thymus
reduced size of the thymus
Identifier: MP:0000706
Synonyms: decreased thymus size; reduced thymus size
Parent terms: is a abnormal thymus size
Child terms with annotated genes: thymus hypoplasia (2); decreased thymus weight (4)
